Signature: Breast_Chi06_123genes
Species: Homo sapiens
Database: GeneSigDB
Description: Figure4. The Analysis of Hypoxia Response in Human Cancers
Tissue: Breast
Study organism: Human
Platform: Custom cDNA Array
Source paper: PMID 16417408, Figure41

Genes (113):
- ADM (adrenomedullin)
- ALKBH1 (alkB homolog 1, histone H2A dioxygenase)
- ANGPTL4 (angiopoietin like 4)
- ANKZF1 (ankyrin repeat and zinc finger peptidyl tRNA hydrolase 1)
- ARFGEF3 (ARFGEF family member 3)
- ARL6IP1 (ARL6 interacting reticulophagy regulator 1)
- ARRDC3 (arrestin domain containing 3)
- BHLHE40 (basic helix-loop-helix family member e40)
- BNIP3L (BCL2 interacting protein 3 like)
- BRCA2 (BRCA2 DNA repair associated)
- C14orf132 (chromosome 14 open reading frame 132)
- CA9 (carbonic anhydrase 9)
- CALHM6 (calcium homeostasis modulator family member 6)
- CAV1 (caveolin 1)
- CCL28 (C-C motif chemokine ligand 28)
- CCNG2 (cyclin G2)
- CEP250 (centrosomal protein 250)
- CKB (creatine kinase B)
- CLEC2B (C-type lectin domain family 2 member B)
- CNTNAP1 (contactin associated protein 1)
- CRABP2 (cellular retinoic acid binding protein 2)
- CSRP2 (cysteine and glycine rich protein 2)
- CTSF (cathepsin F)
- CXCR4 (C-X-C motif chemokine receptor 4)
- DDIT4 (DNA damage inducible transcript 4)
- DEPP1 (DEPP autophagy regulator 1)
- DPYSL2 (dihydropyrimidinase like 2)
- DPYSL4 (dihydropyrimidinase like 4)
- DST (dystonin)
- DUSP10 (dual specificity phosphatase 10)
- EGLN3 (egl-9 family hypoxia inducible factor 3)
- ENPP3 (ectonucleotide pyrophosphatase/phosphodiesterase 3)
- ERO1A (endoplasmic reticulum oxidoreductase 1 alpha)
- EXOSC4 (exosome component 4)
- FAM13A (family with sequence similarity 13 member A)
- FAM162A (family with sequence similarity 162 member A)
- FGF11 (fibroblast growth factor 11)
- GAL3ST1 (galactose-3-O-sulfotransferase 1)
- GNRH1 (gonadotropin releasing hormone 1)
- GPI (glucose-6-phosphate isomerase)
- GPRC5A (G protein-coupled receptor class C group 5 member A)
- GYS1 (glycogen synthase 1)
- HAUS6 (HAUS augmin like complex subunit 6)
- HEMGN (hemogen)
- HIPK1 (homeodomain interacting protein kinase 1)
- HK2 (hexokinase 2)
- HLA-DRB4 (major histocompatibility complex, class II, DR beta 4)
- IGFBP3 (insulin like growth factor binding protein 3)
- INSIG2 (insulin induced gene 2)
- ITPR1 (inositol 1,4,5-trisphosphate receptor type 1)
- JAG2 (jagged canonical Notch ligand 2)
- KDM3A (lysine demethylase 3A)
- LDHA (lactate dehydrogenase A)
- LDHC (lactate dehydrogenase C)
- LNPK (lunapark, ER junction formation factor)
- LOX (lysyl oxidase)
- LPIN2 (lipin 2)
- MEG3 (maternally expressed 3)
- MKNK2 (MAPK interacting serine/threonine kinase 2)
- MPP2 (MAGUK p55 scaffold protein 2)
- MSH2 (mutS homolog 2)
- NAB2 (NGFI-A binding protein 2)
- NARF (nuclear prelamin A recognition factor)
- NAV2 (neuron navigator 2)
- NDRG1 (N-myc downstream regulated 1)
- NF1 (neurofibromin 1)
- OCIAD1 (OCIA domain containing 1)
- OLR1 (oxidized low density lipoprotein receptor 1)
- P4HA1 (prolyl 4-hydroxylase subunit alpha 1)
- P4HA2 (prolyl 4-hydroxylase subunit alpha 2)
- PDK1 (pyruvate dehydrogenase kinase 1)
- PFKFB3 (6-phosphofructo-2-kinase/fructose-2,6-biphosphatase 3)
- PFKP (phosphofructokinase, platelet)
- PGK1 (phosphoglycerate kinase 1)
- PIAS2 (protein inhibitor of activated STAT 2)
- PIK3R4 (phosphoinositide-3-kinase regulatory subunit 4)
- PLEKHA2 (pleckstrin homology domain containing A2)
- PLIN2 (perilipin 2)
- PLOD1 (procollagen-lysine,2-oxoglutarate 5-dioxygenase 1)
- PLOD2 (procollagen-lysine,2-oxoglutarate 5-dioxygenase 2)
- PLXNB3 (plexin B3)
- PMP22 (peripheral myelin protein 22)
- POU5F1 (POU class 5 homeobox 1)
- PPFIA4 (PPFI scaffold protein A4)
- PPL (periplakin)
- PPP5C (protein phosphatase 5 catalytic subunit)
- PRODH (proline dehydrogenase 1)
- RAB20 (RAB20, member RAS oncogene family)
- RNASE4 (ribonuclease A family member 4)
- RTTN (rotatin)
- SEMA4B (semaphorin 4B)
- SERPINE1 (serpin family E member 1)
- SLC16A3 (solute carrier family 16 member 3)
- SLC1A6 (solute carrier family 1 member 6)
- SLC25A42 (solute carrier family 25 member 42)
- SLC2A1 (solute carrier family 2 member 1)
- SLC2A3 (solute carrier family 2 member 3)
- SLC6A3 (solute carrier family 6 member 3)
- SLC6A8 (solute carrier family 6 member 8)
- SOX4 (SRY-box transcription factor 4)
- STC1 (stanniocalcin 1)
- STC2 (stanniocalcin 2)
- STRBP (spermatid perinuclear RNA binding protein)
- SULT4A1 (sulfotransferase family 4A member 1)
- THOP1 (thimet oligopeptidase 1)
- UBE2O (ubiquitin conjugating enzyme E2 O)
- UFL1 (UFM1 specific ligase 1)
- VTA1 (vesicle trafficking 1)
- WIPF1 (WAS/WASL interacting protein family member 1)
- WSB1 (WD repeat and SOCS box containing 1)
- ZEB2 (zinc finger E-box binding homeobox 2)
- ZNF292 (zinc finger protein 292)
- ZNF777 (zinc finger protein 777)
